Set: kcnh7
Organism: Homo sapiens
Source: Harmonizome dataset GeneRIF Biological Term Annotations
Set type: biological term
Association: gene-biological term associations from literature-supported statements describing functions of genes
Measurement: association by literature curation
potassium channel, voltage gated eag related subfamily H, member 7. Voltage-gated potassium (Kv) channels represent the most complex class of voltage-gated ion channels from both functional and structural standpoints. Their diverse functions include regulating neurotransmitter release, heart rate, insulin secretion, neuronal excitability, epithelial electrolyte transport, smooth muscle contraction, and cell volume. This gene encodes a member of the potassium channel, voltage-gated, subfamily H. This member is a pore-forming (alpha) subunit. There are at least two alternatively spliced transcript variants derived from this gene and encoding distinct isoforms. [provided by RefSeq, Jul 2008] (NCBI Entrez Gene Database, 90134)

Genes (3):
KCNH7, IFIH1, GCA
